# fluoride transmembrane transporter activity

Organism: Pseudomonas aeruginosa PAO1
Source: Gene Ontology annotations
Aspect: molecular function
Evidence codes: IBA biological aspect of ancestor; IEA electronic annotation

Enables the transfer of fluoride from one side of a membrane to the other.

Genes annotated directly (1):
- PA4383 (camphor resistance protein CrcB): enables, IBA; IEA

Identifier: GO:1903425
Parent terms: is a monoatomic anion transmembrane transporter activity
Child terms with annotated genes: fluoride channel activity (1)
